# MP:0005307 head tossing

Organism: Mus musculus
Source: Enrichr library MGI Mammalian Phenotype 2017
Set type: genes associated with a phenotype

Genes (31):
- Grxcr1 (glutaredoxin, cysteine rich 1)
- Ush1g (USH1 protein network component sans)
- Jag1 (jagged 1)
- Mcoln3 (mucolipin 3)
- Ap1g1 (adaptor protein complex AP-1, gamma 1 subunit)
- Cacng2 (calcium channel, voltage-dependent, gamma subunit 2)
- Atf2 (activating transcription factor 2)
- KCNE1B
- Slc12a2 (solute carrier family 12, member 2)
- Celsr1 (cadherin, EGF LAG seven-pass G-type receptor 1)
- Pou4f3 (POU domain, class 4, transcription factor 3)
- Tbx10 (T-box 10)
- Srrm4 (serine/arginine repetitive matrix 4)
- Clic5 (chloride intracellular channel 5)
- Ush1c (USH1 protein network component harmonin)
- Myo6 (myosin VI)
- Kcnq1 (potassium voltage-gated channel, subfamily Q, member 1)
- Lhfpl5 (lipoma HMGIC fusion partner-like 5)
- Slc26a4 (solute carrier family 26, member 4)
- Cdh23 (cadherin related 23 (otocadherin))
- Atp2b2 (ATPase, Ca++ transporting, plasma membrane 2)
- Scn8a (sodium channel, voltage-gated, type VIII, alpha)
- Tmc1 (transmembrane channel-like gene family 1)
- Sox2 (SRY (sex determining region Y)-box 2)
- Myo7a (myosin VIIA)
- Lrig3 (leucine-rich repeats and immunoglobulin-like domains 3)
- Whrn (whirlin)
- Pou3f4 (POU domain, class 3, transcription factor 4)
- Pcdh15 (protocadherin 15)
- Lmx1a (LIM homeobox transcription factor 1 alpha)
- Chd7 (chromodomain helicase DNA binding protein 7)
